Organism: Homo sapiens
Source: DSigDB
Evidence: approved drug, PubChem bioassay activity

Targets (12):
- SLCO1B1 (solute carrier organic anion transporter family member 1B1): IC50 1.2 uM
- SLCO1B3 (solute carrier organic anion transporter family member 1B3): IC50 1.5 uM
- CYP1A2 (cytochrome P450 family 1 subfamily A member 2)
- ALB (albumin): Kd 12.0 uM
- NR1I2 (nuclear receptor subfamily 1 group I member 2): EC50 2.3 uM; EC50 5.6 uM
- ABCB1 (ATP binding cassette subfamily B member 1)
- CYP2C9 (cytochrome P450 family 2 subfamily C member 9)
- CYP2D6 (cytochrome P450 family 2 subfamily D member 6 (gene/pseudogene))
- CASP1 (caspase 1): IC50 8.319 uM
- CYP3A4 (cytochrome P450 family 3 subfamily A member 4)
- CYP51A1 (cytochrome P450 family 51 subfamily A member 1): IC50 30.0 uM
- CYP2C19 (cytochrome P450 family 2 subfamily C member 19)

Compound: Rifampicin
